# glucose-6-phosphate isomerase activity

Organism: Rattus norvegicus
Source: Gene Ontology annotations
Aspect: molecular function
Evidence codes: IBA biological aspect of ancestor; IDA direct assay; IEA electronic annotation; ISO sequence orthology

Catalysis of the reaction: alpha-D-glucose 6-phosphate = beta-D-fructose 6-phosphate.

Genes annotated directly (1):
- Gpi (glucose-6-phosphate isomerase): enables, IDA PMID:1834654; IDA PMID:2709006; IEA; IBA; 1 more

Identifier: GO:0004347
Parent terms: is a intramolecular oxidoreductase activity, interconverting aldoses and ketoses
